# THAP1

Organism: Homo sapiens
Source: Enrichr library Transcription Factor PPIs
Set type: proteins that physically interact with the named protein or belong to its complex

Genes (18):
- AP2B1 (adaptor related protein complex 2 subunit beta 1)
- C1orf35 (chromosome 1 open reading frame 35)
- DVL2 (dishevelled segment polarity protein 2)
- FXR2 (FMR1 autosomal homolog 2)
- GCOM1 (GCOM1, MYZAP-POLR2M combined locus)
- HCFC1 (host cell factor C1)
- NKAP (NFKB activating protein)
- NUP62 (nucleoporin 62)
- OGT (O-linked N-acetylglucosamine (GlcNAc) transferase)
- PAWR (pro-apoptotic WT1 regulator)
- POLR2M (RNA polymerase II subunit M)
- QKI (QKI, KH domain containing RNA binding)
- RALYL (RALY RNA binding protein like)
- STRBP (spermatid perinuclear RNA binding protein)
- TXN2 (thioredoxin 2)
- U2AF2 (U2 small nuclear RNA auxiliary factor 2)
- ZCCHC10 (zinc finger CCHC-type containing 10)
- ZNF408 (zinc finger protein 408)
